# NR2C2 (nuclear receptor subfamily 2 group C member 2) (part 1 of 3)

Organism: Homo sapiens
Source: UniBind robust binding sites
Method: ChIP-seq peaks with a well-placed motif match, within 1000 bases of a transcription start site; from most of the collection's experiments

Genes with a site, most supported first (7681):
BSDC1, ERI3, SF3B4, ACBD3, RAB11FIP2, CASC2, KDM5A, CCDC77, NACA, CNOT2, PRANCR, SNRPF, SNRPF-DT, NUP37, PARPBP, NEK9, AL049780.2, TMED10, AL691403.2, ALKBH1, SLIRP, FBXL19, FBXL19-AS1, DNAJA2, DNAJA2-DT,
CLUH, AC005696.1, TBCD, SPPL2B, LSM7, SHFL, ZNF529, ZNF529-AS1, PAK4, RPS5, MIR4754, SELENOI, ADGRF3, SMYD5, MRPL53, GCC2, NFE2L2, AGPS, AGPS-DT, USP37, CNOT9, CFAP61, CRNKL1, CHMP4B, ZNF341-AS1,
MANBAL, TTI1, RPRD1B, CCDC51, TMA7, PARL, RPSAP31, ENSG00000283765, SRP72, ENSG00000289393, RPL34, RPL34-DT, AFG2A, NUDT6, MRPL36, NDUFS6, AC072054.1, NDUFAF6, TAF2, AP005717.2, MRPL20, DNAJC11, MTHFR, LRIF1, LIX1L-AS1,
RBM8A, ENSG00000280778, ENSG00000289565, SEC24C, LOC124902453, PCNX3, RNF121, XNDC1N, XNDC1N-ZNF705EP-ALG1L9P, HIKESHI, CENATAC, ENSG00000255121, RPS25, TRAPPC4, ENSG00000283704, ASB8, DNAJC14, TMEM198B, SAP18, LOC124900339, ATP11A, ENSG00000274922, SDR39U1, ENSG00000258744, GLRX5,
SNHG10, EFL1, SAXO2, SNX29, NPIPB2, GPATCH8, PSMC5, FTSJ3, SMARCD2, DUS1L, TXNL1, WDR7, DPP9, TOMM40, ENSG00000267282, ACP4, BABAM2, RBKS, PCBP1, PCBP1-AS1, DHX35, ENSG00000261431, AL023803.3, ACO2, PHF5A,
TBC1D22A, TRCR1, GOLGA4, GOLGA4-AS1, TOMM70, LNP1, ATP6V1A, NAA50, COX17, GFM1, ATP5ME, MYL5, NFXL1, RPS3A, ZFR, RPS14, MANEA, MANEA-DT, HUS1, BAZ1B, CCDC146, ENSG00000214439, ENSG00000291121, MRPS28, ZHX1,
ABHD17B, C9orf85, PSMB7, EHMT1, ARRDC1-AS1, THOC2, SRSF4, RPF1, KCNC4, KCNC4-DT, LYSMD1, ENSG00000163156, VPS72, NEK2, NEK2-DT, RPS6KC1, TAF1A, TAF1A-AS1, CDC123, NUDT5, COMMD3, COMMD3-BMI1, MRPL43, TWNK, ARMH3,
EIF3M, CRY2, MED19, TMX2, TMX2-CTNND1, GANAB, TIMM8B, SDHD, ENSG00000255292, CAND1, NR2C1, GCN1, KMT5A, COG3, KLHL28, TOGARAM1, DICER1, DICER1-AS1, ZNF764, KAT8, AC135050.5, TNFAIP1, IFT20, RPL27, DHX8,
SEPTIN9, ARHGAP45, ENSG00000288906, PRKACA, LOC124904642, DDA1, PDE4C, ZNF567, ENSG00000225975, LOC105372432, SCAF1, ZNF446, AC012313.7, ZNF513, TIMCC, AC022201.2, TSLIG2, ENSG00000272994, ARL6IP6, PRPF40A, CIRSR, SCRN3, TYW5, MAIP1, TRIP12,
FBXO36, SCLY, ACOT8, ZSWIM3, ZSWIM1, ARFRP1, ZGPAT, ENSG00000273154, TRAPPC10, CHKB, CHKB-DT, CCDC174, LRRFIP2, ENSG00000290046, SCAP, ELP6, CCDC71, OCIAD1, LAMTOR3, USP38, USP38-DT, BRD9, TRIP13, OTULIN, OTULIN-DT,
YIPF5, KCTD16, FAM193B, ENSG00000272459, NOL7, ENSG00000261071, FRS3, PRICKLE4, PHACTR2, FBXO30, EPM2A-DT, WTAP, ENSG00000288962, ANKIB1, KRIT1, ENSG00000285953, ENSG00000289027, THAP1, ENSG00000286837, EBAG9, EBAG9UORF, SACK1H, MIR4664, IQANK1, HSPA5,
HSPA5-DT, MAPKAP1, GPR107, ENSG00000289226, NACC2, SLC25A6, FAM120C, IGBP1, CDK11A, ENSG00000227775, GFOD3P, LRRC47, MFN2, AL096840.2, VPS13D, SDHB, UBR4, EMC1-AS1, MICOS10, ENSG00000158747, MICOS10-DT, ENSG00000270136, SYF2, AL031432.4, MTFR1L,
AL020996.1, PEF1, ENSG00000235790, AC114488.3, EIF3I, TMEM234, SMIM12, CLSPN, MED8, SZT2, TMEM53, ARMH1, RAD54L, EPS15, NFIA, ACADM, ENSG00000230863, ALG14, EXTL2, SLC30A7, AC104506.1, AHCYL1, SHC1, CKS1B, MTX1,
RIT1, KHDC4, NDUFS2, TMCO1, SWT1, TRMT1L, UBE2T, PPP1R12B, SNRPE, URB2, TAF5L, GALNT2, NTPCR, TFB2M, CNST, SKIDA1, AL358780.1, CREM, AL392046.1, CCNY, ENSG00000271335, MRPS16, ENSG00000227540, CHCHD1, ENSG00000288823,
NOLC1, GBF1, BUB3, SIGIRR, TMEM9B, ENSG00000254860, CTR9, CSTF3, CSTF3-DT, LPXN, ZFP91, ENSG00000255073, FADS3, TAF6L, AP001160.2, NAA40, VPS51, SYVN1, SART1, MRPL11, TMEM134, POLD3, INTS4, TTC12, TTC12-DT,
ARCN1, ACAD8, THYN1, ITFG2, ITFG2-AS1, ENSG00000258325, IFFO1, EMG1, PHB2, ENSG00000290146, ATF7IP, HDAC7, CCNT1, LARP4, SLC11A2, RPL41, TMBIM4, NUP107, LOC100507250, METTL25, CCDC59, CRADD, HSP90B1, TTC41P, MIR3652,
PUS1, ENSG00000255992, POMP, ENSG00000289569, MTRF1, FNDC3A, CAB39L, SETDB2, PCCA, ENSG00000274605, UPF3A, ZNF219, SUPT16H, LOC107984643, SCFD1, PPP2R3C, PRORP, ENSG00000258790, ATP6V1D, EIF2S1, SLC39A9, ERH, SRP14, SRP14-DT, DUT,
DUT-AS1, ARPP19, LINC03065, BNIP2, ENSG00000259238, LACTB, HERC1, CLK3, AC100835.1, UBE2Q2P1, LINC00933, DET1, ENSG00000173867, CHD2, MIR3175, NR2F2, LYSMD4, LINS1, ASB7, GFER, MLST8, ARL6IP1, ENSG00000260342, COQ7, COQ7-DT,
KNOP1, IQCK, ENKD1, C16orf86, UTP4, CHTF8, DERPC, PSMD7, PSMD7-DT, KARS1, ENSG00000166848, DERL2, MIS12, ELP5, CTDNEP1, GPS2, WRAP53, TP53, ENSG00000288748, ENSG00000288929, PIGL, PHF12, SYNRG, AC243585.2, RPL23,
SNORA21, COASY, DUSP3, G6PC3, SP2, ENSG00000264920, DDX5, CEP95, ENSG00000237854, LOC124904048, ENSG00000291214, ARHGDIA, HEXD, OGFOD3, MBD2, POLRMT, TMEM259, RNU6-2, SBNO2, STK11, ADAT3, SCAMP4, TRIP10, GPR108, ARHGEF18,
ENSG00000267852, FBXL12, UBL5, MRPL4, NDUFB7, MED26, ENSG00000141979, SDHAF1, YIF1B, SUPT5H, SNRPA, LMTK3, POLD1, PPP2R1A, ZNF836, ENSG00000267827, AC010320.1, EIPR1, IFT172, MRPL33, BIRC6, RMDN2, THADA, SOCS5, ENSG00000222005,
ERLEC1, ENSG00000115239, VRK2, AC068193.1, VPS54, SNRNP27, RPL31, AC016738.1, IL1R1-AS1, MTLN, TANK, ENSG00000224467, PMS1, ORMDL1, STRADB, TRAK2, NDUFS1, EEF1B2, PIKFYVE, SP140L, ASB1, AC016999.1, PCNA, CDS2, HM13-AS1,
PLCG1, PLCG1-AS1, LPIN3, PKIG, PRPF6, CCT8, CSTB, POFUT2, ENSG00000223768, ENSG00000288842, SNAP29, PI4KA, KIAA1671, AP1B1, ENSG00000290778, ASCC2, PATZ1, ENSG00000213888, FBXO7, MIEF1, SLC25A17, MCAT, ARSA, ENSG00000289244, CHCHD4,
TMEM43, STT3B, ENSG00000288926, CDC25A, NXPE3, TIMMDC1, ENSG00000272662, RAB7A, DBR1, SERP1, EIF2A, PSMD2, GRPEL1, PACRGL, SMIM20, UBA6, UBA6-DT, FAM13A, PAPSS1, AP1AR, ENSG00000260526, MFSD8, ABHD18, GAB1, RIMOC1,
FBXL17, ENSG00000286503, TMED7, TMED7-TICAM2, AC063976.1, MACROH2A1, AC026691.1, BRD8, KIF20A, TCOF1, ENSG00000254333, MRNIP, MRNIP-DT, TFAP2A-AS2, GMNN, PRR3, GNL1, SKIC2, NELFE, ORC3, RARS2, RNGTT, ENSG00000280277, ENSG00000289931, AFG1L,
SMPD2, PPIL6, ABRACL, EPM2A, AL023806.1, SHPRH, MRPL18, TCP1, AC073957.1, AP5Z1, RPA3, UMAD1, ENSG00000283549, NUP42, YAE1-DT, YAE1, UPP1, TMEM248, BCL7B, RCC1L, TECPR1, TRIM4, NYAP1, AC092849.3, FAM185A,
AC105052.5, LUC7L2, TPK1, ZNF767P, INTS9, HMBOX1, BPNT2, GSDMD, PLEC, RCL1, GBA2, RGP1, GNE, ERP44, INVS, RNF20, PGAP4, FSD1L, DYNC2I2, LOC124900275, FUBP3, QSOX2, PNPLA4, ENSG00000285679, CCDC120,
LAS1L, KIF4A, PDZD11, PIN4, IKBKG, SDF4, B3GALT6, C1orf174, LINC01134, EEF1DP6, KCNAB2, NPHP4, MIIP, ZBTB17, CAPZB, MUL1, LINC00339, LINC01635, ENSG00000289694, ZBTB40, PAFAH2, TAF12, AL360012.1, RNU11, S100PBP,
YARS1, MRPS15, SNIP1, PABPC4, PPIH, RPS8, AL592166.1, SNORD55, POMGNT1, MYSM1, AK4, MIER1, MIGA1, RNA5SP21, BCL10, ENSG00000223653, ENSG00000225446, LINC02609, DPH5, DPH5-DT, SARS1, PSMA5, LAMTOR5, LAMTOR5-AS1, AL360270.3,
RNVU1-15, CHTOP, ENSG00000271853, AL162258.2, FDPS, ASH1L, MSTO1, ARHGEF2, DEDD, DUSP12, ENSG00000224358, TIPRL, KLHL20, TIMM17A, ZC3H11A, ZBED6, PPP1R15B, ENSG00000288934, CD46, JMJD4, SNAP47, B3GALNT2, ZNF672, TASOR2, MSRB2,
ENSG00000286924, ACBD5, AIFM2, GHITM, MINPP1, MIR4678, ENSG00000286445, IFIT3, AL358613.2, ZDHHC16, EXOSC1, PI4K2A, R3HCC1L, SLC25A28, ENSG00000260475, HIF1AN, FBXL15, NT5C2, TIAL1, BCCIP, UROS, PRAP1, PKP3, PTDSS2, PHRF1,
SLC25A22, PANO1, RPLP2, RRM1, EIF3F, LINC02739, ENSG00000255139, UQCC3, TTC9C, HNRNPUL2, OTUB1, ESRRA, SF1, ENSG00000269038, ZNHIT2, AP003068.3, ENSG00000278952, NEAT1, ENSG00000278050, ENSG00000278144, FIBP, KLC2, LOC124902694, RCE1, RPS3,
SNORD15A, SERPINH1, CLNS1A, TMEM126A, TMEM135, CWC15, KDM4D, ENSG00000281655, DDX10, LNC-RHL1, UBE4A, H2AX, TBCEL, FOXRED1, SRPRA, M6PR, KRAS, CCDC91, AC022364.1, GXYLT1, SENP1, PFKM, ADCY6, ADCY6-DT, AC068987.2,
TMDD1, FIGNL2, SOAT2, MYG1, AAAS, PCBP2, TARBP2, AC023509.3, CALCOCO1, PYM1, PAN2, HSD17B6, PRIM1, DDIT3, ENSG00000228144, MDM2, ENSG00000139323, POC1B-GALNT4, ENSG00000257512, RIC8B, ENSG00000257545, C12orf76, ENSG00000286220, ENSG00000290863, BRAP,
ACAD10, DRC10, TPCN1, TAOK3, SUDS3, LOC124903031, COQ5, PSMD9, ENSG00000256950, AC069503.4, LINC02985, EP400P1, ZNF268, N4BP2L2, ATP7B, ALG11, FGF14-IT1, FGF14-AS2, TPP2, METTL3, HOMEZ, PABPN1, RNF31, PSME2, ENSG00000259529,
TINF2, ENSG00000289979, GEMIN2, AP5M1, EXOC5, NAA30, JKAMP, L3HYPDH, DCAF5, COQ6, FAM161B, BBOF1, ENTPD5, FCF1, AREL1, ACYP1, AHSA1, VIPAS39, SEL1L, NRDE2, UBR7, GON7, WARS1, WDR25, ZFYVE21,
XRCC3, CEP170B, INO80, UBR1, MAPDA, LCMT2, ZWILCH, RPL4, HEXA, HEXA-AS1, ENSG00000260729, UBE2I, AC120498.9, TELO2, NDUFB10, ENSG00000215154, LOC652276, PAM16, TXNDC11, ERCC4, COG7, LOC124903667, AC133552.5, KDM8, TBX6,
ZNF48, ENSG00000280137, ZNF629, MMP15, PLA2G15, PDPR, AC009053.2, PDPR2P, LINC02139, COX4I1, EMC8, C16orf95, C16orf95-DT, ACSF3, SLC22A31, ANKRD11, CRK, TLCD2, MYBBP1A, NUP88, RPAIN, C1QBP, ACADVL, DLG4, SHBG,
RANGRF, SCO1, ADPRM, DRC3, TOM1L2, SMCR8, TOP3A, AKAP10, TRAF4, PSMD11, PEX12, ACACA, CWC25, MIR4727, ORMDL3, LRRC3C, AC090844.2, KRT10-AS1, HSD17B1-AS1, TMUB2, ASB16-AS1, SCRN2, MRPL27, EME1, MRPS23,
VMP1, PTRH2, BRIP1, CCDC47, DDX42, MRPL38, ACOX1, TEN1, TEN1-CDK3, MIR1250, FAAP100, AC139530.1, ENSG00000262660, MRPL12, ENSG00000266575, MYL12B, MYL12-AS1, RALBP1, ESCO1, IMPACT, FECH, LMAN1, AC064801.1, PTBP1, NDUFS7,
LRG1, ENSG00000267385, MIR7-3HG, MIR7-3, FEM1A, AC005523.1, ALKBH7, GTF2F1, ENSG00000214347, MIR6790, ECSIT, ZNF823, ZNF44, GCDH, NACC1, HACL2, WIZ, TSSK6, NDUFA13, ENSG00000258674, CEP89, FAAP24, PROSER3, SIRT2, NFKBIB,
DYRK1B, ENSG00000291312, BLVRB, SPTBN4, ACTMAP, PHLDB3, ETHE1, ZNF576, IRGQ, SRRM5, ENSG00000267173, ZNF285, ENSG00000279407, MIR3190, MIR3191, SYNGR4, TMEM143, DBP, PRMT1, ENSG00000142539, ETFB, AC008750.5, ZNF616, HSPBP1, ZNF524,
FIZ1, ZSCAN5A, ZSCAN5A-AS1, ZNF551, ENSG00000269026, CHMP2A, ADI1, LOC124907725, HPCAL1, LOC101929691, LOC100506405, RDH14, SF3B6, FAM228B, DNMT3A, SLC35F6, STRN, DHX57, MORN2, LRPPRC, ENSG00000288707, EPAS1, BOLA3, BOLA3-DT, TTC31,
CCDC142, SH2D6, AC062037.3, IMMT, AC009309.1, FAHD2A, TMEM127, SNRNP200, MITD1, MRPL30, TXNDC9, EIF5B, UGGT1, ENSG00000289982, CCNT2, ENSG00000224043, PSMD14-DT, FASTKD1, SP5, LINC01124, HSPE1, HSPD1, HSPE1-MOB4, FZD5, IKZF2,
AC079610.1, PNKD, CHPF, TMEM198, COPS7B, THAP4, SDCBP2, SDCBP2-AS1, LINC00652, LCDR, ENSG00000279164, MIR3193, ASXL1, DYNLRB1, ERGIC3, ROMO1, NFS1, ENSG00000283142, LOC101929863, ENSG00000233352, ENSG00000243995, LOC105372630, CTSA, NEURL2, NCOA5,
ARFGEF2, SPATA2, DPM1, MOCS3, AURKA, CSTF1, PCK1, OGFR, OGFR-AS1, ZNF512B, C20orf204, ENSG00000288885, BCL2L13, TRMT2A, RANBP1, GUSBP11, ENSG00000290440, HPS4, SRRD, RPL3, SNORD43, TTLL1, FBLN1, MOV10L1, SYCE3,
ITPR1, RAF1, ENSG00000290072, NR2C2, FGD5-AS1, ANKRD28, WDR48, SCN11A, GORASP1, TTC21A, PTPN23, PTPN23-DT, ARIH2, ARIH2OS, RHOA, TCTA, ENSG00000290318, RBM15B, PARP3, RRP9, TWF2-DT, TWF2, SEMA3G, ENSG00000174840, AC092418.2,
FOXP1, ENSG00000270562, ZBTB20, AC026341.1, ENSG00000288896, B4GALT4, RABL3, GTF2E1, ARMC8, PIK3CB, MRPS22, TNIK, ENSG00000279673, OPA1, EEF1A1P23, FBXO45, WDR53, TBC1D14, SLC30A9, DCUN1D4, UTP3, COX18, G3BP2, USO1, LIN54,
RPL31P24, DNAJB14, ARLN, NDUFC1, NAA15, MGST2, ELMOD2, CLCN3, IRF2, AC099343.2, SLC25A4, RPL37, PELO-AS1, MIER3, TRIM23, TRAPPC13, SHLD3, FCHO2, ENSG00000272081, ANKRA2, UTP15, ZCCHC9, CKMT2-AS1, ATG10, TMEM161B,
TMEM161B-DT, NR2F1, PJA2, SLC25A46, PGGT1B, AC008494.3, DMXL1, ENSG00000249494, PHAX, ENSG00000197536, ENSG00000283782, EGR1, ENSG00000289267, ENSG00000280987, SNHG4, HMGXB3, TIGD6, CNOT8, FAXDC2, CREBRF, FAF2, NHP2, ENSG00000289726, MGAT1, ENSG00000280161,
SERPINB6, PRP4K, AL138831.1, H4C4, PPP1R11, ATAT1, NFKBIL1, ATP6V1G2, ATP6V1G2-DDX39B, APOM, BAG6, BRD2, HSD17B8, TAPBP, ZNF76, MTCH1, DAAM2-AS1, UBR2, CUL9, CENPQ, MMUT, CYB5R4, USP45, ENSG00000287044, HINT3,
HBS1L, LOC124901405, PPIL4, TMEM181, LINC00574, AIMP2, PMS2, EIF2AK1, ZNF12, ENSG00000290835, TOMM7, ENSG00000286703, RPS2P32, KBTBD2, ENSG00000290065, CHCHD2, LOC100996437, RABGEF1, AC027644.3, NSUN5, TMEM120A, MAGI2, MAGI2-AS3, DYNC1I1, PLOD3,
ZNHIT1, FBXL13, ARMC10, DUS4L, COG5, DUS4L-BCAP29, ZNF800, KLHDC10, SLC35B4, CYREN, AC083862.3, SLC37A3, SSBP1, WEE2-AS1, ASAH1, ENSG00000245281, INTS10, YTHDF3, ENSG00000270673, VXN, PEX2, ENSG00000288756, LRRCC1, OTUD6B, OTUD6B-AS1,
DERL1, CYRIB, DNAAF11, PHF20L1, SLC45A4, ZNF16, PLGRKT, STOML2, TMEM8B, HINT2, CKS2, ENSG00000289123, AL133477.2, FKBP15, SLC31A1, CDC26, CDK5RAP2, GOLGA1, GOLGA2, SWI5, TOR1A, NUP214, FAM78A, POMT1, UCK1,
SETX, DPH7, ENSG00000169093, AKAP17A, SCML2, PHKA2, ENSG00000286724, FAM156A, HUWE1, SLC25A53, G6PD, ENSG00000225880, LINC01128, ENSG00000230021, CCNL2, MRPL20-AS1, ATAD3B, CDK11B, FO704657.1, TPRG1L, AL513320.1, RPL22, ESPN, AL031848.1, NOL9,
TAS1R1, ZBTB48, TMEM201, DNAJC16, RNU1-2, USP48, GALE, SRRM1, ZNF593, ZPLD2P, RPS6KA1, ARID1A, ENSG00000290006, AL512408.1, SDC3, AK2, TRIM62, TRAPPC3, THRAP3, MNMIP1, LOC130932201, CAP1, RLF, NFYC, ENSG00000287587,
FOXJ3, HYI, HYI-AS1, LOC107984948, DYNLT4, BTBD19, ENSG00000290041, EIF2B3, TOE1, MUTYH, EFCAB14, STIL, CMPK1, SCP2, MAGOH, MAGOH-DT, OMA1, AL035411.3, TM2D1, PATJ, ENSG00000271200, SERBP1, CTH, GIPC2, SPATA1,
GNG5, LRRC8B, ZNF326, ENSG00000228175, TRMT13, SASS6, TMEM167B, TMEM167B-DT, SORT1, LRIG2, LRIG2-DT, HIPK1, HIPK1-AS1, SEC22B, ENSG00000290121, RNVU1-6, ENSG00000233396, AC239799.2, OTUD7B, PRPF3, ENSG00000203804, ARNT, SETDB1, PRUNE1, MINDY1,
ZNF687, ZNF687-AS1, PSMB4, SNX27, S100A16, S100A1, S100A13, SNAPIN, GATAD2B, LOC101928059, DENND4B, ENSG00000289935, SLC39A1, CREB3L4, AL358472.3, JTB, JTB-DT, RPS27, DPM3, SCAMP3, SSR2, LOC105371729, METTL25B, ISG20L2, MRPL24,
HDGF, PRCC, ARHGEF11, ETV3, USF1, ENSG00000289121, UCK2, MPC2, DCAF6, FIRRM, METTL18, PRRC2C, VAMP4, METTL13, SERPINC1, COP1, ENSG00000236021, C1orf220, CEP350, AL353708.1, TSEN15, EDEM3, BTG2, BTG2-DT, SOX13,
AL592146.2, ENSG00000226330, DTL, INTS7, PPP2R5A, LINC02608, MIA3, DISP1, LIN9, IBA57, IBA57-DT, NUP133, ENSG00000223635, ABCB10, AGT, TTC13, ARV1, COX20, BX323046.2, DRC8, ENSG00000272195, LARP4B, WDR37, IDI1, RBM17,
PHYH, MINDY3, TRDMT1, MASTL, YME1L1, MTPAP, CCDC7, ENSG00000286409, ITGB1-DT, ZNF33A, ENSG00000230555, NCOA4, CSTF2T, ADO, DDX21, TYSND1, SAR1A, PLA2G12B, NUDT13, NDST2, KAT6B, SAMD8, COMTD1, ZNF503, ZNF503-AS2,
AC010997.3, NOC3L, ENTPD1-AS1, ZNF518A, AC021037.1, AVPI1, SEMA4G, POLL, DPCD, ACTR1A, BORCS7, ENSG00000270316, AL358790.1, CNNM2, LOC107984265, STN1, SHOC2, BBIP1, HABP2, SFXN4, PAOX, SIRT3, PSMD13, RASSF7, LMNTD2,
CDHR5, DEAF1, EPS8L2, KCNQ1OT1, IPO7, WEE1, RPS13, TSG101, ENSG00000289499, UEVLD, TMEM86A, PAX6, COMMD9, IFTAP, RAG2, PEX16, AMBRA1, CLP1, PATL1, MYRF-AS1, MTA2, TMEM179B, AP001160.3, SLC3A2, COX8A,
ENSG00000256100, GPR137, ATG2A, SAC3D1, NAALADL1, SIPA1, RELA, RELA-DT, DRAP1, C11orf68, RAB1B, ENSG00000254762, AP001107.3, ENSG00000289560, RBM4B, AP001885.2, NDUFV1, NDUFV1-DT, TCIRG1, ENSG00000289908, PPP6R3, CTTN, ENSG00000246889, NUMA1, LRRC51,
LRTOMT, ANAPC15, EMSY, EMSY-DT, ALG8, KCTD21-AS1, RAB30, ENSG00000254699, EED, ENSG00000288809, DYNC2H1, CFAP68, FDXACB1, ENSG00000258529, RBM7, C11orf71, ENSG00000255663, APOA5, APOA1, KMT2A, HYOU1, RNF26, TMEM218, ENSG00000289631, STT3A,
ENSG00000149557, PRDM10, PRDM10-DT, SNX19, VPS26B, NCAPD3, SLC6A12, SCNN1A, TPI1, C12orf57, RNU7-1, U47924.2, PHC1, AC006581.2, LRP6, GPRC5D-AS1, PYROXD1, C2CD5, ENSG00000250166, AMN1, AMN1-AS1, SLC2A13, ENSG00000273015, ARID2, ENSG00000289229,
SCAF11, ENSG00000289046, TMBIM6, NCKAP5L, BCDIN3D-AS1, RACGAP1, TFCP2, CSAD, ZNF740, MYG1-AS1, GTSF1, RAB5B, SUOX, RPS26, AC034102.3, PA2G4, MYL6, MYL6B-AS1, CS, ENSG00000257303, ARHGAP9, MARS1, MBD6, TBC1D30, GNS,
ENSG00000288591, SAXO6, YEATS4, CAPS2, LOC105369908, NEDD1, LINC02453, ACTR6, ENSG00000257489, GOLGA2P5, UQCC6, ATXN2, ATXN2-AS, ALDH2, SPPL3, RNF34, SBNO1-AS1, SNRNP35, MPHOSPH8, CPAP, RNF6, AL138966.2, N4BP2L1, SUPT20H, AKAP11,
ENSG00000226519, SMIM2-AS1, SUGT1, SUGT1-DT, TDRD3, UCHL3, ENSG00000261553, CLN5, ENSG00000283208, RBM26, RBM26-AS1, IPO5, ING1, ANKRD10, AL442128.2, LAMP1, PNP, METTL17, HNRNPC, TOX4, RAB2B, DAD1, MRPL52, LRP10, ENSG00000280129,
ACIN1, C14orf119, BCL2L2, NRL, DCAF11, NOVA1, NOVA1-DT, HEATR5A, HEATR5A-DT, ARHGAP5, ENSG00000258655, RNU6-7, AL161665.2, PSMA6, TTC6, SEC23A, SEC23A-AS1, PNN, PNN-AS1, L2HGDH, DMAC2L, PSMC6, GCH1, TRMT5, SLC38A6,
EXD2, SRSF5, RBM25, PSEN1, ZNF410, EIF2B2, ZC2HC1C, ADCK1, CEP128, PPP4R3A, GOLGA5, SCARNA13, AL118558.3, ENSG00000289482, HSP90AA1, SIVA1, AKT1, MTA1, MTA1-DT, ZNF770, DPH6, DPH6-DT, TSLIG3B, ITPKA, TMEM87A,
GANC, HAUS2, LRRC57, ENSG00000285942, TTBK2, TUBGCP4, ZSCAN29, SHF, BLOC1S6, ENSG00000260170, AC090527.3, ENSG00000273674, AP4E1, TMOD3, PIGB, PIGBOS1, CSNK1G1, PDCD7, CLPX, SLC24A1, INTS14, RAB11A, C15orf61, IQCH-AS1, ENSG00000245750,
THSD4, CT62, BBS4, HIGD2B, ENSG00000275527, CYP1A1, COX5A, IMP3, AC105020.6, ST20-MTHFS, ENSG00000288604, SEC11A, PDE8A, GDPGP1, CIB1, ENSG00000284626, FAM234A, MIR5587, METTL26, MCRIP2, WDR24, BAIAP3, TBL3, ENSG00000277602, NTHL1,
TSC2, ECI1, RNPS1, ENSG00000260778, ABCA3, ABCA17P, KCTD5, ENSG00000279901, LOC101929566, FLYWCH2, AC004233.3, ENSG00000289281, HCFC1R1, THOC6, ZNF263, LOC105371062, DNAJA3, AC012676.3, MGRN1, ENSG00000140650, TMEM186, CLEC16A, GSPT1, CPPED1, RRN3,
ENSG00000260735, RPS15A, UBFD1, EARS2, RBBP6, ZKSCAN2, ZKSCAN2-DT, SGF29, AC020765.2, SULT1A2, SH2B1, TUFM, PAGR1, YPEL3, TBC1D10B, ZNF747, ZNF747-DT, ENSG00000261459, ZNF689, ENSG00000289491, MIR762HG, BCKDK, AC026471.4, ARMC5, AC026471.1,
MIR6771, CHD9, RBL2, FBXL9P, TMEM208, ENSG00000261884, PDF, ZNF19, TAT-AS1, IST1, DHX38, TXNL4B, LINC01572, ZFHX3-AS1, ZFHX3, GLG1, WDR59, TMEM170A, ENSG00000261717, MON1B, ZC3H18, ENSG00000289151, CYBA, MVD, SNAI3-AS1,
CHMP1A, SPATA33, VPS9D1, MC1R, CENPBD1P, AFG3L1P, WDR81, MIR22HG, ZZEF1, CYB5D2, PFN1, CAMTA2, AC004771.3, TMEM102, CHRNB1, ZBTB4, ENSG00000181222, SAT2, CNTROB, TRAPPC1, ENSG00000230647, TTC19, ZSWIM7, UBB, SNHG29,
ENSG00000277108, SNORD49A, DHRS7B, TMEM11, TMEM11-DT, KSR1, VTN, ALDOC, FAM222B, NUFIP2, C17orf75, AP2B1, DHRS11, CISD3, LOC100287808, PCGF2, PSMB3, NR1D1, MSL1, WIPF2, EIF1, NKIRAS2, DNAJC7, STAT5B, PSMC3IP,
AC067852.5, CNTD1, COA3, PSME3, BRCA1, NBR2, LOC124904138, TMEM101, HROB, AC003043.2, NMT1, DCAKD, MIR6784, HEXIM2, ENSG00000224505, KPNB1, KPNB1-DT, SNX11, CALCOCO2, LRRC59, ENSG00000278963, TOB1, TOB1-AS1, AC005920.1, AC005920.3,
MBTD1, UTP18, COX11, STXBP4, PCTP, AKAP1, AKAP1-DT, VEZF1, ENSG00000280233, RAD51C, TEX14, IGBP1C, TRIM37, LOC124904039, ENSG00000280852, ENSG00000227036, COG1, FDXR, SLC25A19, H3-3B, UNK, MIR4738, PRPSAP1, SEC14L1, SNHG20,
SCARNA16, MIR6516, AC111182.2, TMC6, USP36, CANT1, ENDOV, RNF213-AS1, BAIAP2, TEPSIN, NDUFAF8, CCDC137, OXLD1, MCRIP1, MAFG, ASPSCR1, CCDC57, QTGAL, AC011731.1, RIOK3, TRAPPC8, AC009831.1, ENSG00000289867, ZNF396, ATP5F1A,
C18orf32, AC100778.3, MIR1539, SMAD4, ENSG00000289868, NARS1, ENSG00000267396, TPGS1, ENSG00000266933, BSG, ENSG00000267751, KLF16, DOT1L, PLEKHJ1, SF3A2, MIR6789, SLC39A3, ENSG00000267001, SGTA, ZNF554, NCLN, CREB3L3, CHAF1A, HDGFL2, AC011498.1,
DUS3L, TNFSF9, MCOLN1, SNAPC2, RAB11B, MIR4999, RAB11B-AS1, HNRNPM, ENSG00000279827, OLFM2, ICAM1, ILF3, ILF3-DT, YIPF2, TIMM29, SMARCA4, ENSG00000196826, ZNF564, TNPO2, RAD23A, TRMT1, IL27RA, AC022098.2, ENSG00000141858, DNAJB1,
TECR, MIR639, AKAP8, AC005785.1, AP1M1, AC020911.3, C19orf44, CALR3, SLC35E1, LOC105372295, TMEM38A, SMIM7, ENSG00000268790, OCEL1, MPV17L2, GDF15, ENSG00000213999, MAU2, ATP13A1, ZNF599, HAMP, RBM42, ZNF790, ZNF875, ZNF527,
ZNF781, PSMD8, HNRNPL, RPS16, ZNF780A, AC005614.1, ENSG00000269749, PLD3, C19orf47, RPS19, GSK3A, ENSG00000279539, CIC, ENSG00000213904, AC006213.2, ENSG00000267191, ZNF221, ZNF223, ZNF225-AS1, ZNF225, ZNF234, ENSG00000289428, ZNF180, PPP1R13L, FBXO46,
CCDC61, NAPA, TPRX2, KDELR1, GRWD1, AC008403.3, HSD17B14, RPL13A, FCGRT, PNKP, IL4I1, ZNF615, ZNF614, ZNF610, ZNF528, ZNF528-AS1, ZNF808, ZNF331, MYADM, ENSG00000228323, PPP1R12C, AC010327.8, PPP6R1, SBK3, ZNF581,
ZNF444, ZNF552, ZSCAN22, LOC105372480, ZNF497, ENSG00000252211, ENSG00000268230, ENSG00000269054, ZNF837, ZNF584, ENSG00000232098, UBE2M, ENSG00000267858, GRASLND, ADAM17, ENSG00000271855, LPIN1, WDR35, WDR35-DT, LAPTM4A, ENSG00000223734, APOB, DNAJC27, DNAJC27-AS1, RAB10,
HADHA, HADHB, SLC5A6, ATRAID, GTF3C2, GTF3C2-AS2, EIF2B4, SNX17, SPAST, SLC30A6, SLC30A6-DT, SULT6B1, CEBPZOS, MAP4K3, MAP4K3-DT, HAAO, ENSG00000288886, C1GALT1C1L, ABCG5, ABCG8, CRIPT, PIGF, PPP1R21, ENSG00000272663, CHAC2,
ACYP2, ENSG00000289065, SPTBN1, EML6, RPS27A, CLHC1, AHSA2P, CCT4, MDH1, WDPCP, AFTPH, ENSG00000260101, LINC02579, AAK1, SNRPG, NAGK, AC007881.3, SFXN5, PRADC1, CCT7, LBX2, LBX2-AS1, AC005041.3, HK2, SUCLG1,
ENSG00000289076, TGOLN2, ENSG00000290110, VAMP8, CD8A, ENSG00000288734, CIAO1, TMEM131, TSGA10, LIPT1, ENSG00000273155, LIMS1, NPHP1, BCL2L11, ZC3H6, SLC20A1, ENSG00000237753, DDX18, PTPN4, RNU4ATAC, ENSG00000265451, CLASP1, NIFK-AS1, ERCC3, AC068282.1,
AC010976.1, WDR33, POLR2D, VMA22, IMP4, MED15P3, HNMT, MMADHC, MMADHC-DT, RND3, STAM2, AC079790.2, PKP4, CCDC148, PSMD14, CSRNP3, SPC25, PDK1, ENSG00000225205, IFT70B, IFT70A, PLEKHA3, MIR4437, ENSG00000289389, AKAP19,
SF3B1, MOB4, FTCDNL1, BZW1, BZW1-AS1, ORC2, ENSG00000183308, CARF, WDR12, CYP20A1, ENSG00000289294, FASTKD2, MDH1B, KLF7, MIR7845, CPS1, LANCL1, MFF, MFF-DT, DIS3L2, EFHD1, ATG16L1, COPS8, COPS8-DT, RAB17,
RAB17-DT, HDAC4, HDAC4-AS1, MAB21L4, HDLBP, SEPTIN2, ATG4B, ZCCHC3, NRSN2, NRSN2-AS1, SRXN1, PSMF1, AL110114.1, ZNF343, ENSG00000256566, IDH3B, ENSG00000228293, ADISSP, AP5S1, PANK2, ENSG00000229539, TMEM230, Y_RNA, ESF1, NDUFAF5,
ZNF133, DTD1, RALGAPA2, XRN2, AL117332.1, NXT1, NAPB, CDK5RAP1, ENSG00000288878, UQCC1, SPAG4, RBM39, ENSG00000289872, SCAND1, AAR2, RBL1, AL136172.1, BLCAP, CTNNBL1, OSER1, OSER1-DT, PLTP, ZNF335, SLC12A5, SLC12A5-AS1,
LINC01270, MIMS2, GNAS-AS1, ENSG00000274491, ENSG00000275069, MTG2, ENSG00000289537, ENSG00000130703, RPS21, RPS21-DT, DIDO1, ENSG00000125514, LINC01056, RTEL1-TNFRSF6B, RTEL1, ENSG00000273047, TPD52L2, ENSG00000268858, ENSG00000290226, SOX18, TCEA2, ATP5PF, GABPA, LTN1, RWDD2B,
USP16, AF129075.2, PAXBP1, EPCIP-AS1, SETD4, ENSG00000236677, TFF3, WDR4, PDXK, AATBC, UBE2G2, ENSG00000236519, SLX9, LINC01547, DIP2A, ENSG00000289421, PRMT2, ATP6V1E1, UFD1, CDC45, GNB1L, RTL10, ENSG00000289960, MIR3618, MIR1306,
THAP7, THAP7-AS1, PPIL2, MIF, CCDC117, ZNRF3, RHBDD3, EWSR1, RNF185, MIR3928, DRG1, APOL6, EIF3D, POLR2F, C22orf23, TOMM22, ENSG00000228274, ATF4, NDUFA6, NDUFA6-DT, AL021878.2, POLDIP3, Z93241.1, RNU12, PACSIN2,
TTLL12, SAMM50, KIAA0930, TAFA5, ALG12, CRELD2, MIOX, TYMP, ENSG00000251322, SETMAR, ITPR1-DT, MTMR14, VHL, MKRN2, RPL32, DPH3, OXNAD1, RPL15, NKIRAS1, NGLY1, OXSM, AZI2, ZCWPW2, ENSG00000283563, GLB1,
TMPPE, CTNNB1, ABHD5, KIF9, KLHL18, ZNF589, SLC25A20, NDUFAF3, DALRD3, QRICH1, AMT, RBM6, HEMK1, GLT8D1, SPCS1, ACTR8, SLMAP, RPP14, HTD2, FHIT, SLC25A26, SUCLG2, SUCLG2-DT, GBE1, DCBLD2,
AC091212.1, RPL24, ENSG00000244119, CIP2A, DZIP3, GTPBP8, AC074044.1, NEPRO-AS1, SPICE1, ENSG00000285943, QTRT2, CCDC191, LRRC58, BTNL12P, NDUFB4, GOLGB1, ENSG00000288868, MIX23, UMPS, ENSG00000288713, TPRA1, MCM2, RUVBL1, RPN1, RPL32P3,
MRPL3, LOC105374114, CDV3, NME9, ESYT3, CEP70, DIPK2A, MBNL1, CCNL1, AC092944.1, RSRC1, GOLIM4, AC069243.1, SEC62, FHL1P1, SKIL, PIK3CA, PIK3CA-DT, MFN1, TTC14, TTC14-DT, DNAJC19, SOX2-OT, DNAJB11, TBCCD1,
EIF4A2, AC112907.3, RFC4, CPN2, PPP1R2, AC069213.1, PCYT1A, NCBP2, NCBP2AS2, PCGF3, TMEM175, GAK, IDUA, UVSSA, SLBP, ADD1, NOP14, GRK4, STX18, STX18-AS1, MRFAP1, AC097382.3, ACOX3, TRMT44, ZBED11,
ENSG00000288606, PI4K2B, SEPSECS, ENSG00000281501, RBPJ, UBE2K, TMEM33, ENSG00000249771, AASDH, ENSG00000269921, POLR2B, CXCL2, ENSG00000289241, ENOPH1, HNRNPDL, SEC31A, THAP9, THAP9-AS1, COPS4, HELQ, MRPS18C, CYP2U1-AS1, LEF1-AS1, GAR1, GAR1-DT,
USP53, ENSG00000178636, RAB33B, RAB33B-AS1, SCOC, ENSG00000196951, SMARCA5, LRBA, FBXW7, MIR4453HG, MIR4453, ARFIP1, TIGD4, AC093599.1, TMA16, HPF1, AADAT, FRG1, FRG1-DT, ICE1, ICE1-DT, TENT4A, MTRR, FASTKD3, ZNF622
